Set: regulation of cell fate specification (GO:0042659)
Species: Drosophila melanogaster
Database: FlyEnrichr library GO Biological Process GeneRIF Predicted zscore
Set type: genes predicted for the term from their co-expression with genes already linked to it

Genes (60):
18w, ab, Acn, AGO1, aPKC, brat, Cap-H2, chn, ci, Cip4, Cirl, CtBP, drl, ec, EcR, ed, elav, emc, Eph, esn, Fas3, fj, ft, fz, fz2,
hbs, heph, hth, Inx2, Inx3, jing, nkd, nmo, noc, Nrg, Nrx-IV, ogre, Pc, PlexB, pod1, Psi, pum, robo2, S6kII, sd, Sema1a, Sema2b, shg, sinu, stan,
Sxl, tara, TBPH, Ten-a, Toll-7, Tollo, toy, trn, Wnt5, Zyx
